# marginal vein of hindlimb

Organism: Mus musculus
Source: Alliance of Genome Resources curated wild-type expression
Aspect: anatomical structure

Genes expressed here (3):
- Igf1r (insulin-like growth factor I receptor): (TS19, RNA in situ) PMID:9685224
- Igf2 (insulin-like growth factor 2): (TS21, RNA in situ) PMID:9685224; (TS19, RNA in situ) PMID:9685224
- Igf1 (insulin-like growth factor 1): (TS19, RNA in situ) PMID:9685224

Identifier: EMAPA:17017
Parent terms: is a marginal vein of limb
